Transcription factor: Cp190 (Centrosomal protein 190kD) (part 2 of 3)
Species: Drosophila melanogaster
Database: TFLink, small- and large-scale evidence

Targets, continued:
CG34021-RA, CG34025, CG34025-RB, CG34029-RA, CG34033, CG34033-RA, CG34039-RA, CG34054, CG34054-RA, CG3407, CG3408, CG34106, CG34106-RA, CG34117, CG34117-RA, CG34126, CG34126-RB, CG34132, CG34133, CG34136-RA, CG34148, CG34148-RA, CG34149, CG34150, CG34159,
CG34163, CG34164, CG34174, CG34179, CG3419, CG34192-RA, CG34199, CG3420, CG34200, CG34203, CG34208, CG34210, CG34219-RA, CG34228, CG34231, CG34244, CG34250, CG3426, CG34274, CG34279, CG34280, CG34284, CG34284-RA, CG34288, CG34290,
CG34293, CG34299, CG34301, CG34308, CG34309, CG34310, CG34313, CG34315, CG34316, CG34317-RA, CG34318-RA, CG34330, CG34330-RA, CG34339-RB, CG34345, CG34346-RD, CG34347, CG34348, CG34352-RA, CG34355, CG34357, CG34359-RC, CG3436, CG34371-RA, CG34376,
CG34396, CG34404, CG34406, CG34408, CG34415-RC, CG34417, CG34423, CG34423-RA, CG34427, CG34427-RA, CG34457, CG3448, CG3500, CG3505, CG3511, CG3520, CG3528, CG3529, CG3534, CG3548, CG3552, CG3566, CG3587, CG3589, CG3594,
CG3603, CG3609, CG3610, CG3618, CG3625, CG3626, CG3632, CG3641, CG3651, CG3652, CG3655, CG3662, CG3663, CG3698, CG3702, CG3703, CG3704, CG3719, CG3726, CG3732, CG3735, CG3739, CG3740, CG3744, CG3748,
CG3764, CG3770, CG3776, CG3777, CG3788, CG3793, CG3803, CG3808, CG3815, CG3823, CG3829, CG3847, CG3860, CG3862, CG3894, CG3902, CG3907, CG3909, CG3918, CG3919, CG3939, CG3961, CG3984, CG40045, CG40045-RA,
CG40191, CG40191-RB, CG4022, CG4023, CG4036, CG4041, CG4042, CG40451-RA, CG4049, CG40498-RF, CG4053, CG4069, CG4074, CG4080, CG4098, CG4101, CG41099, CG41128, CG4119, CG41378, CG41378-RA, CG41623-RA, CG4174, CG4186, CG4199,
CG4210, CG42232, CG42238, CG42238-RA, CG42239, CG42239-RA, CG42245, CG42245-RA, CG42258, CG42260, CG42260-RA, CG42268, CG42271, CG42284, CG42286-RA, CG42299, CG4230, CG42303-RA, CG42304, CG42306, CG42307, CG42313-RA, CG42321-RH, CG42324, CG42325,
CG42327, CG42331, CG42336, CG42337, CG42340, CG42353, CG42354, CG42360, CG42361, CG42361-RA, CG42371, CG42372, CG42372-RA, CG42374-RA, CG42376, CG42379, CG4238, CG42380, CG42381, CG42388-RF, CG42389-RG, CG4239, CG42402, CG42402-RA, CG42402-RC,
CG42404, CG42445, CG42455, CG42486, CG42488, CG42495, CG42496, CG42497, CG42500, CG42507, CG42512, CG42514, CG42516, CG42524, CG42526, CG42534, CG42535, CG42535-RA, CG42536, CG42536-RA, CG42542, CG42550-RA, CG42554, CG42558, CG42560-RA,
CG42568, CG42613, CG42658, CG42663, CG42663-RB, CG4267, CG42671, CG42674, CG42680, CG4269, CG42699, CG42700, CG42711, CG42714, CG42724, CG42740-RA, CG42741, CG42775-RA, CG42788, CG42806-RB, CG4281, CG42810, CG42813-RA, CG4282, CG42832,
CG42833, CG42833-RA, CG4286, CG4287, CG4291, CG4293, CG4294, CG4297, CG43062-RA, CG43066, CG43072-RA, CG43078, CG43089, CG43089-RA, CG43102, CG43113, CG4313, CG43155, CG43163, CG4318, CG43181, CG43190, CG43191, CG43210, CG43229,
CG43293, CG43315, CG43316, CG43317, CG4332, CG43322, CG43346, CG43348, CG43367, CG4338, CG4360, CG43658, CG43689, CG43691, CG43736, CG43737, CG43739, CG43759, CG43783, CG43795, CG43799, CG43844, CG43845, CG43886, CG43897,
CG4390, CG43954, CG43997, CG44004, CG44085, CG44088, CG44094, CG44194, CG4424, CG44242, CG44245, CG44247, CG44249, CG44286, CG44303, CG44325, CG44355, CG4440, CG4446, CG4452, CG44532, CG4455, CG4459, CG4467, CG4476,
CG44774, CG44838, CG44954, CG4496, CG4497, CG45002, CG45049, CG45080, CG45084, CG45085, CG45086, CG45088, CG45089, CG45092, CG45101, CG4511, CG45218, CG45263, CG4537, CG45428, CG4553, CG4554, CG4558, CG4565, CG4570,
CG4572, CG4592, CG4593, CG4594, CG4596, CG4598, CG46059, CG4610, CG4611, CG4612, CG4615, CG4617, CG4619, CG4627, CG46280, CG46281, CG46301, CG46303, CG46306, CG46307, CG46309, CG46311, CG46312, CG46314, CG46320,
CG46339, CG46385, CG4639, CG4645, CG4658, CG4676, CG4678, CG4686, CG4707, CG4714, CG4730, CG4733, CG4768, CG4789, CG4806, CG4820, CG4822, CG4826, CG4831, CG4853, CG4854, CG4856, CG4860, CG4882, CG4884,
CG4887, CG4892, CG4896, CG4911, CG4927, CG4935, CG4942, CG4945, CG4949, CG4970, CG4972, CG4975, CG4984, CG4991, CG5001, CG5003, CG5004, CG5013, CG5026, CG5039, CG5043, CG5050, CG5056, CG5068, CG5080,
CG5087, CG5104, CG5112, CG5114, CG5116, CG5122, CG5126, CG5131, CG5134, CG5135, CG5149, CG5151, CG5160, CG5174, CG5180, CG5191, CG5196, CG5199, CG5214, CG5245, CG5250, CG5254, CG5273, CG5274, CG5275,
CG5276, CG5281, CG5290, CG5292, CG5339, CG5340, CG5346, CG5355, CG5359, CG5364, CG5377, CG5388, CG5390, CG5439, CG5445, CG5447, CG5455, CG5466, CG5478, CG5493, CG5500, CG5506, CG5510, CG5515, CG5516,
CG5535, CG5555, CG5558, CG5567, CG5569, CG5584, CG5592, CG5608, CG5611, CG5646, CG5653, CG5664, CG5674, CG5676, CG5681, CG5697, CG5704, CG5707, CG5708, CG5715, CG5726, CG5742, CG5746, CG5757, CG5758,
CG5767, CG5770, CG5776, CG5787, CG5790, CG5793, CG5800, CG5805, CG5808, CG5822, CG5823, CG5828, CG5835, CG5846, CG5853, CG5854, CG5861, CG5877, CG5880, CG5885, CG5886, CG5888, CG5913, CG5916, CG5921,
CG5928, CG5934, CG5937, CG5938, CG5946, CG5953, CG5961, CG5973, CG5984, CG5986, CG5989, CG6001, CG6005, CG6006, CG6023, CG6028, CG6040, CG6094, CG6106, CG6126, CG6178, CG6180, CG6191, CG6195, CG6204,
CG6209, CG6230, CG6236, CG6254, CG6271, CG6276, CG6277, CG6282, CG6287, CG6293, CG6294, CG6299, CG6301, CG6310, CG6316, CG6324, CG6325, CG6329, CG6333, CG6340, CG6409, CG6418, CG6420, CG6421, CG6424,
CG6425, CG6428, CG6429, CG6443, CG6454, CG6465, CG6470, CG6479, CG6482, CG6495, CG6497, CG6511, CG6547-RA, CG6565, CG6567, CG6574, CG6583, CG6592, CG6602, CG6607, CG6610, CG6638, CG6654, CG6664, CG6674,
CG6678, CG6683, CG6685, CG6686, CG6689, CG6695, CG6700, CG6701, CG6707, CG6726, CG6761, CG6766, CG6769, CG6785, CG6788, CG6791, CG6805, CG6833, CG6839, CG6843, CG6845, CG6847, CG6878, CG6885, CG6891,
CG6908, CG6922, CG6923, CG6927, CG6928, CG6933, CG6937, CG6961, CG6962, CG6983, CG6984, CG6985, CG6994, CG7006, CG7011, CG7025, CG7029, CG7044, CG7049, CG7054, CG7071, CG7099, CG7101, CG7110, CG7115,
CG7120, CG7130, CG7133, CG7139, CG7148, CG7149, CG7156, CG7166, CG7168, CG7182, CG7191, CG7194, CG7202, CG7208, CG7220, CG7222, CG7227, CG7231, CG7239, CG7246, CG7248, CG7255, CG7272, CG7275, CG7289,
CG7320, CG7326, CG7367, CG7368, CG7369, CG7370, CG7376, CG7379, CG7382, CG7384, CG7386, CG7394, CG7402, CG7407, CG7408, CG7420, CG7453, CG7460, CG7477, CG7484, CG7488, CG7492, CG7509, CG7512, CG7518,
CG7519, CG7523, CG7530, CG7536, CG7542, CG7546, CG7550, CG7556, CG7564, CG7565, CG7582, CG7600, CG7632, CG7646, CG7647, CG7656, CG7668, CG7685, CG7692, CG7707, CG7724, CG7728, CG7730, CG7737, CG7739,
CG7744, CG7745, CG7747, CG7755, CG7772, CG7785, CG7789, CG7791, CG7800, CG7824, CG7841, CG7849, CG7857, CG7866, CG7871, CG7878, CG7879, CG7881, CG7888, CG7889, CG7903, CG7906, CG7914, CG7920, CG7943,
CG7945, CG7950, CG7963, CG7966, CG7970, CG7974, CG7985, CG7987, CG7991, CG7997, CG8001, CG8003, CG8004, CG8010, CG8020, CG8026, CG8031, CG8032, CG8034, CG8036, CG8042, CG8043, CG8046, CG8054, CG8060,
CG8064, CG8066, CG8067, CG8079, CG8086, CG8087, CG8089, CG8093, CG8097, CG8112, CG8128, CG8132, CG8142, CG8149, CG8155, CG8159, CG8163, CG8173, CG8176, CG8185, CG8187, CG8191, CG8195, CG8197, CG8204,
CG8229, CG8237, CG8243, CG8248, CG8249, CG8272, CG8281, CG8289, CG8298, CG8300, CG8301, CG8312, CG8314, CG8319, CG8321, CG8323, CG8326, CG8349, CG8353, CG8360, CG8366, CG8372, CG8379, CG8388, CG8389,
CG8401, CG8405, CG8425, CG8435, CG8441, CG8446, CG8446-RE, CG8460, CG8461, CG8468, CG8478, CG8483, CG8490, CG8500, CG8516, CG8520, CG8531, CG8545, CG8547, CG8568, CG8569, CG8578, CG8600, CG8613, CG8617,
CG8620, CG8642, CG8661, CG8668, CG8671, CG8673, CG8675, CG8677, CG8679, CG8726, CG8728, CG8765, CG8768, CG8777, CG8778, CG8785, CG8788, CG8810, CG8814, CG8818, CG8834, CG8837, CG8838, CG8839, CG8841,
CG8861, CG8870, CG8892, CG8908, CG8915, CG8924, CG8925, CG8927, CG8929, CG8939, CG8944, CG8950, CG8976, CG8993, CG9003, CG9008, CG9010, CG9018, CG9030, CG9044, CG9067, CG9068, CG9084, CG9095, CG9098,
CG9107, CG9114, CG9117, CG9135, CG9143, CG9150, CG9171, CG9175, CG9205, CG9215, CG9216, CG9240, CG9257, CG9269, CG9281, CG9288, CG9300, CG9302, CG9304, CG9328, CG9330, CG9331, CG9332, CG9344, CG9346,
CG9356, CG9372, CG9380, CG9399, CG9406, CG9416, CG9427, CG9436, CG9449, CG9469, CG9471, CG9480, CG9485, CG9536, CG9547, CG9555, CG9577, CG9578, CG9581, CG9586, CG9590, CG9592, CG9599, CG9609, CG9626,
CG9628, CG9636, CG9641, CG9643, CG9646, CG9663, CG9664, CG9667, CG9674, CG9706, CG9727, CG9737, CG9752, CG9775, CG9784, CG9795, CG9798, CG9799, CG9806, CG9825, CG9839, CG9855, CG9875, CG9890, CG9896,
CG9902, CG9915, CG9917, CG9919, CG9920, CG9921, CG9922, CG9932, CG9933, CG9945, CG9948, CG9961, CG9966, CG9967, CG9986, CG9988, CG9992, Charon, chas, ChAT, chb, Chc, Chchd2, Chchd3, Chd1,
Chd3, Chd64, CheA56a, CheB42c, CheB42c-RA, CheB93a, CheB93b, CheB93b-RA, cher, CHES-1-like, CHES-1-like-RA, CHES-1-like-RB, Chi, chic, chico, chif, chinmo, chk, CHKov1, ChLD3, chm, chm-RA, Chmp1, CHMP2B, chn,
CHOp24, Chpf, Chrac-14, Chrac-16, chrb, Chro, Chsy, Cht11, Cht2, Cht8, ci, CIA30, Ciao1, CIAPIN1, cib, cic, cid, cin, cindr, Cip4, Cip4-RB, Cipc, Cirl, Cisd2, Ciz1,
ck, Cka, CkIalpha, CkIIalpha-i1, CkIIalpha-i3, CkIIbeta, ckn, Cks30A, Cks85A, cl, Clamp, Claspin, Clbn, Clc, ClC-b, ClC-c, Clic, CLIP-190, Cln3, Cln7, Clp, ClpP, ClpX, CLS, clu,
Cluap1, cm, cmb, cmet, Cmpk, cn, cN-IIIB, Cnb, cnc, Cndp2, cni, cnir, cnir-RA, cnk, cnn, cno, Cnot4, CNPYb, Cnx99A, Coa7, Coa8, Col4a1, cold, colt, comm,
comt, cona, Cont, conv, Coq10, Coq2, Coq5, Coq7, Coq9, cora, CoRest, Corin, corn, coro, corolla, cort, Cortactin, corto, cos, Cox17, COX4, COX5A, COX5B, COX6B, COX7A,
COX7AL, COX7AL2, COX7B, COX7C, COX7CL, COX8, Cp110, Cp110-RC, Cp19, Cp190, Cp7Fc, Cp7Fc-RA, cpa, cpb, Cpes, Cph, cpo, Cpr, Cpr31A, Cpr49Aa, Cpr49Ab, Cpr49Ab-RA, Cpr49Ae, Cpr60D, Cpr62Ba,
Cpr62Ba-RB, Cpr67Fb, Cpsf100, Cpsf160, Cpsf5, Cpsf73, CPT2, cpx, Crag, crb, crc, CrebA, CrebB, Creld, crim, Crk, crm, CRMP, crn, croc, crok, crol, CROT, crp, crq,
Crtc, Cse1, Csk, Csl4, CSN1b, CSN3, CSN4, CSN5, CSN6, CSN7, CSN8, Csp, CstF50, CstF64, csul, csw, CT19744, CtBP, CTCF, Ctf4, Cth, CtIP, ctp, Ctps, Ctr1A,
Ctr1A-RA, Ctr1B, Ctr9, ctrip, CtsB, CtsK1, CtsL1, CtsL4, cu, Cubn2, cue, cuff, Cul1, Cul3, Cul4, Cul5, cup, cutlet, cv, cv-2, cv-c, Cwc25, cyc, CycA, CycB,
CycB3, CycC, CycD, CycE, CycG, CycH, CycH-RA, CycJ, CycT, CycY, Cyfip, CYLD, Cyp1, Cyp12b2, Cyp304a1, Cyp311a1, Cyp313a3, Cyp313a4, Cyp317a1, Cyp318a1, cyp33, Cyp40, Cyp4d14, Cyp4d2, Cyp4e2,
Cyp4g15, Cyp6a16, Cyp6a18, Cyp6a2, Cyp6a20, Cyp6a22, Cyp6a8, Cyp6a9, Cyp6v1, cype, Cypl, cyr, CysRS, cyst, Cyt-b5, Cyt-b5-r, Cyt-c-p, Cyt-c1, D1, D12, D19A, D19B, D2hgdh, da, DAAM,
Daao1, Dab, Dad, Dad1, daed, dah, Dak1-RA, dally, dan, dao, dap, Dap160, dare, Dark, DAT, Datp, daw, Daxx, Dbct, dbe, dbeta3GnT, dbo, Dbp21E2, Dbp45A, Dbp73D,
dbr, DCAF12, Dci, dco, Dcp-1, DCP1, DCP2, Dcps, Dcr-1, Dcr-2, Dcr-2-RA, DCTN1-p150, DCTN2-p50, DCTN3-p24, DCTN4-p62, DCTN5-p25, DCTN6-p27, DCX-EMAP, Dd, Ddr, Ddx1, Deaf1, Debcl, DEF8, Dek,
Dek-RC, del, deltaCOP, deltaCOP-RB, Den1, Der-1, Dera, Desat1, Det, Df31, Dfd, Dg, Dgat2, Dgkepsilon, dgo, Dgp-1, dgrn, dgt1, dgt2, dgt3, dgt4, dgt5, dgt6, Dh31-R, Dh31-R-RA,
Dh44, Dh44-R2, Dhc36C, Dhc64C, dhd, Dhdds, Dhit, DhpD, Dhpr, Dhrs4, Dhx15, dia, Diap1, Diap2, dib, Dic1, did, didum, didum-RC, Diedel, Dif, dikar, dimm, Dip-B, Dip-C,
DIP-epsilon, DIP-eta, DIP-kappa, DIP-theta, DIP2, Dip2-RA, Dis3, Dis3-RA, Dis3l2, disco, disco-r, disp, dj-1beta, dl, Dlc90F, dlg1, Dlg5, Dlic, Dlip1, Dlip2, Dlip3, Dlish, Dll, dlp, dlt,
dm1, DMAP1, dmGlut, dmpd, dmrt93B, dmt, Dmtn, Dna2, Dnaaf5, DnaJ-1, DnaJ-60, DnaJ-H, DnaJ-H-RB, DNAlig1, DNAlig3, dnc, dnk, dnt, Doa, dob, dock, dod, Dok, Dolk, dom,
dome, dop, Dop1R1, DopEcR, dor, Dora, dos, Dp, Dp1, dp22, dpa, Dpck, DPCoAC, Dph1, Dph2, Dph4, Dph5, Dpit47, Dpm2, Dpm3, dpp, DppIII, dpr11, dpr13, dpr13-RB,
dpr14, dpr18, dpr19, dpr2, dpr20, dpr6, dpr8, DptA, Dpy-30L2, Drak, Drat, dre4, Dredd, Dref, Drep-2-RC, Drep1, Drep2, Drep4, Drgx, Drice, drk, drl, drn, dro4-RA, dro6-RA,
Droj2, Dronc, drongo, drongo-RC, drongo-RE, drosha, Drp1, drpr, Drsl1, Drsl4, Drsl5, Drsl6, Dscam1, dsd, dsd-RA, dsh, Dsor1, Dsp1, dsx, dsx-c73A, dtn, Dtwd2, Duba, DUBAI, dup,
Dup99B, Dus1, Dus2, Dus4, dUTPase, dve, dwg, dx, Dyb, Dyb-RC, Dyrk2, Dyrk3, Dys, Dysb, E(bx), E(Pc), e(r), E(spl)m3-HLH, E(spl)mbeta-HLH, E(var)3-9, e(y)2, e(y)3, E(z), E23, E2f1,
E2f2, E3, E5, ea, Eaf, Eaf6, eag, ear, eas, east, east-RB, Eato, Eb1, Eb1-RA, Eb1-RF, ebd1, ebd2, ebi, ebo, ec, ecd, Echs1, eco, EcR, ECSIT,
Ect3, Edc3, Edem1, Edem2, Edg84A, edl, EDTP, eEF1alpha1, eEF1alpha2, eEF1beta, eEF1delta, eEF1gamma, eEF2, eEF5, eEFSec, Efa6, eff, Efr, eg, Egfr, Egfrap, egg, egh, egl, Eglp1,
Eglp3, Eglp4, Egm, egr, Eh, Ehbp1, eIF1, eIF1A, eIF2alpha, eIF2B-gamma-RA, eIF2Balpha, eIF2Bdelta, eIF2Bepsilon, eIF2beta, eIF2Bgamma, eIF2gamma, eIF3a, eIF3b, eIF3c, eIF3d1, eIF3e, eIF3f1, eIF3g1, eIF3h, eIF3i,
eIF3j, eIF3k, eIF3l, eIF3m, eIF4A, eIF4E1, eIF4E6, eIF4EHP, eIF4G1, eIF4G2, eIF4H1, eIF5, eIF5B, eIF5B-RB, eIF6, Eip63E, Eip74EF, Eip75B, Eip78C, Ekar, elav, elB, elg1, elgi, elm,
EloA, EloB, EloC, Elp1, Elp2, Elp3, Elp5, Elp6, Elys, ema, emb, emc, EMC1, EMC10, EMC2A, EMC2B, EMC4, EMC5, EMC6, EMC7, EMC8-9, emei, emp, EMRE, en,
ena, enc, EndoA, EndoB, EndoG, EndoGI, endos, Eno, ens, ens-RA, Ent1, Ent2, Eo, Eogt, Epg5, Ephrin, Eps-15, epsilonCOP, Ercc1, eRF1, eRF3, ergic53, Ero1L, ERp44, ERp60,
ERR, Es2, esc, escl, esn, Esyt2, etaTry, Etf-QO, Etfb, ETHR, ETHR-RA, Etl1, Ets21C, Ets96B, Ets97D, Evi5, ewg, ex, exd, Exd2, Exn, Exo70, Exo84, exo84-RA, exu,
ey, eyg, eyg-RA, f, f-cup, fab1, fabp, faf, Faf2, Fak, fal, Fam92, fan, Fancd2, FANCI, Fancl, Fancm, fand, fas, fas-RA, Fas1, Fas2, Fas3, FASN1, Fatp1,
Fatp3, fax, fbl, Fbl6, fbp, Fbxl4, FBXO11, Fbxo42, Fcp1, Fcp3C, Fdh, fdl, Fdx2, FeCH, Fem-1, Fen1, fend, feo, FER, Fer1, Fer1HCH, Fer1HCH-RB, Fer2LCH, Fer3, fest,
Fgop2, fh, Fhos, Fib, Fibp, Fic, fidipidine, Fie, Fili, Fili-RC, Fim, Fim-RC, Fim-RD, fipi, Fis1, Fit1, Fit2, Fitm, fiz, Fkbp12, Fkbp14, Fkbp39, Fkbp59, fl(2)d, Flacc,
Flad1, FLASH, flfl, fliI, fln, Flo2, flr, flw, Fmo-2, Fmr1, fmt, fne, foi, fok, for, form3, form3-RA, FoxK, foxo, Fpgs2, Fpps, fra, fra-RA, fray, frc,
FRG1, frj, Frl, frma, Frq1, frtz, fru, fry, fs(1)h, fs(1)K10, fs(1)M3, fs(1)N, fs(1)Yb, Fs(2)Ket, fs(2)ltoPP43, fs(2)ltoPP43-RA, fs(2)ltoPP43-RB, fsd, Fsn, ftz-f1, fu, Fuca, FucT6, FucTA, FucTB,
Fum1, Fur1, Fur2, fus, fusl, fuss, fuz, fwd, fwe, fz, fz2, fz3, fz4, fzr, fzy, g, G6P, G9a, GAA1, GABA-B-R3, Gabat, GABPI, Gad1, Gadd45, Gale,
galectin, galectin-RA, Galk, galla-1, galla-2, Galphai, Galphao, Galphaq, Galphas, Galt, gammaSnap1, gammaTub23C, gammaTub37C, GAPcenA, Gapdh1, Gapdh2, GAPsec, Gart, garz, Gas41, GatA, GATAd, GatB, GatC, gb,
gbb, Gbeta13F, Gbeta5, Gbeta76C, Gbs-70E, Gbs-76A, GC, GC1, GC2, GCC185, gce, gce-RA, GckIII, gcl, Gclc, Gclm, Gcn2, Gcna, GCS1, GCS2alpha, GCS2beta, gd, Gdap1, Gdap2, Gdh,
Gdi, gdl, gdl-ORF39, Ge-1, Gef26-RC, GEFmeso, gem, Gem2, Gem3, geminin, Gen, gfA-RA, Gfat2, gft-RB, gfzf, Gga, Ggamma1, Ggamma30A, Ggt-1, gh06087, ghi, gig, GIIIspla2, GILT1, Gint3,
Gip, Girdin, gish, Git, Gk1, Gk2, gkt, GLaz, GLaz-RA, GlcAT-I, GlcAT-P, GlcAT-S, GlcT, Gld, Gle1, glec, Glg1, Gli, GlnRS, glo, Glo1, glob1, glob3, Glos, GLS,
glu, GluClalpha, GluProRS, Glut4EF, Glyat, Glycogenin-RB, Glyctk, Glyp, GlyRS, Glys, GM130, Gmap, Gmd, Gmer, GMF, Gmppa, GNBP3, Gnf1, Gnmt, Gnpat, Gnptab, gnu, gny, goe, gol,
Golgin104, Golgin245, Golgin84, Gorab, Gos28, Got1, Got2, Got2-RA, Gp150, Gp150-RC, Gp210, Gp93, Gpat4, Gpdh1, Gpdh3, Gpi1-RA, Gpo1, gpp, Gprk2, Gr28b, Gr61a, Gr63a, Gr97a, Gr98b, Graf,
GramD1B, Grasp65, grau, grh, Grip, Grip128, Grip163, Grip71, Grip75, Grip84, Grip91, grk, grn, grnd, gro, grp, Grp170, grsm, Grx3, Grx5, gry, gry-RB, gs, Gs1, Gs1l,
Gsc, GstD1, GstD11, GstE1, GstE10, GstE11, GstE12, GstE13, GstE14, GstE3, GstE6, GstE7, GstE8, GstO1, GstO2, GstS1, GstT1, GstT2, GstT3, GstT4, GstZ1, GstZ2, Gtp-bp, Gtpx, gudu,
Gug, gukh, gus, gw, gwl, GXIVsPLA2, GYC, Gyc76C, Gyc88E, Gyc89A, Gycalpha99B, Gycbeta100B, Gyg, gzl, H, H15, H2.0, Hacd1, Hacd2, Hacl, Hakai, hang, Hap40, Hasp, Haspin,
Hat1, hay, hbs, hbs-RB, HBS1, hbt, Hcf, hd, HDAC1, HDAC4, HDAC4-RB, HDAC6, HDAC6-RB, heca, hdm, hebe, hec, Hecw, heix, Hel25E, Hel89B, Helz, Hem, HemK1, HemK2,
hemo, Hen1, hep, heph, her, HERC2, Herc4, Herp, Hers, Hex-A, Hexim, Hexo2, hfp, hfw, Hgsnat, Hibch, hid, Hil, Hinfp, HINT1, HIP, HIP-R, Hip14, HipHop, Hipk,
HIPP1, Hira, His2Av, His3, His3.3A, His3.3B, His4:CG31611, HisCl1, HisRS, HisT, hiw, Hk, HLH4C, hlk, Hmbs, Hmgcl, Hmgcr, HmgD, Hmgs, HmgZ, Hml, Hmr, Hmt-1, Hmt4-20, Hmu,
Hmu-RA, Hnf4, hng1, hng2, HnRNP-K, Ho, hob, hoip, hoka, homer, homer-RB, hook, hop, Hou, how, HP1b, HP1c, HP1D3csd, HP4, HP5, HP5-RB, HP6, Hph, hpo, hppy,
Hpr1, HPS1, HPS4, Hr39, Hr78, Hr96, Hrb27C, Hrb87F, Hrb98DE, Hrd3, hrg, hrm, Hrs, Hs2st, Hs6st, Hsc70-3, Hsc70-4, Hsc70-5, Hsdl2, Hsepi, Hsf, Hsl, Hsp110, Hsp22, Hsp23,
Hsp60A, Hsp67Bc, Hsp68, Hsp70Ba, Hsp83, HSPBAP1, HSPC300, hth, htk, htl, HtrA2, hts, htt, Hug, Hus1-like, HUWE1, hwt, Hyccin, hyd, Hydr1, Hydr2, Hyls1, hyx, hzg, I-2,
Ibf1, Ibf2, ICA69, Ice2, ich, icln, ics, ida, ida-RA, idc, Ide, Idgf2, Idgf3, Idgf5, Idh, Idh-RC, Idh3a, Idh3b, Idi, Ids, if, ifc, Ifrd1, IFT43, IFT52,
IFT57, Ih, Ih-RF, Ih-RH, ihog, IKKbeta, IKKepsilon, IleRS, IleRS-m, Ilk, Ilp5, Ilp6, Ilp8, IM18, imd, Imp, ImpE3, ImpL2, inaE, inaF-C, inaF-D, inc, Incenp, Indy, Indy-2,
Ing3, Ing5, Ino80, Inos, INPP5E, InR, IntS1, IntS10, IntS11, IntS12, IntS14, IntS2, IntS4, IntS6, IntS8, Invadolysin, Inx2, Inx5, Ip259, IP3K1, IP3K1-RA, IP3K2, Ip6k, IPIP, Ipk1,
Ipk2, iPLA2-VIA, Ipo9, Ipp, Ir-RC, Ir48c, Ir60b, Ir60e, Ir8a, Irbp18, Irc, ire-1-RC, Ire1, Irk1, Irk3, Irp-1A, Irp-1B, IRSp53, Iru, IscU, Isha, isoQC, Ist1, Iswi, ItgaPS5,
Itgbn, ITP, itpl1, itpl2, Itpr, Iyd, jagn, janA, janB, jar, Jarid2, Jasper, jb, jdp, jet, jet-RA, Jhbp4, Jhe2, Jheh1, Jheh2, JhI-21, JhI-26, jigr1, JIL-1, jim,
jing, JMJD5, JMJD6, JMJD7, jog-RB, Jon25Bi, Jon44E, Jon65Ai, Jon65Aii, Jon65Aii-RA, Jon74E, jp, Jra, jub, jumu, Jupiter, jvl, Jwa, Kah, Kank, Kap-alpha1, Kap-alpha3, Kap3, kappaTry, Karybeta3,
kat-60L1, Kat60, kat80, katanin-60-RA, kay, kcc, Kcmf1, Kdm2, Kdm3, Kdm4A, Kdm4B, Kdm5, kdn, Kdsr, Keap1, Kebab, kek1, kek1-RA, kek4, kek5, kel, ken, kermit, key, KFase,
Khc, Khc-73, kibra, Kif3C, kin17, kipf, kis, kis-RA, kis-RC, klar, Klc, KLHL18, Klp10A, Klp31E, Klp64D, Klp67A, Klp68D, Klp98A, klu, Kmn1, Kmn2, kmr, kn, ko, koi,
koi-RA, koko, koko-RF, Kots, KP78a, KP78b, Kpc1, Kpc2, Kr-h1, Kr-h2, kra, kraken, kri, krimp, Krn, KrT95D, krz, ksh, ksr, kst, Ktl, kto, Ku80, Kua, kug,
kuk, kuk-RB, Kul, kune, kuz, Kyat, kz, L, l(1)10Bb, l(1)G0004, l(1)G0020, l(1)G0196, l(1)G0289, l(1)G0320, l(2)05287, l(2)05714, l(2)05714-RB, l(2)09851, l(2)10685, l(2)34Fd, l(2)37Bb, l(2)dtl, l(2)efl, l(2)gd1, l(2)gl,
l(2)k01209, l(2)k04810, l(2)k05819, l(2)k05819-RB, l(2)k05911, l(2)k09022, l(2)k09848, l(2)k09913, l(2)k10201, l(2)k14505, l(2)not2, l(2)SH0834, l(2)tid, l(3)04053, l(3)05822, l(3)07882, l(3)72Dn, l(3)72Dp, l(3)73Ah, l(3)76BDm, l(3)80Fg, l(3)80Fj, l(3)82Fd-RB, l(3)82Fd-RG, l(3)82Fd-RJ,
l(3)82Fd-RM, l(3)82Fd-RN, l(3)82Fd-RQ, l(3)87Df, l(3)L1231, l(3)mbn, l(3)mbt, l(3)neo43, l(3)psg2, L2HGDH, La, La2, lab, Lac, lace, Lam, lama, Lamp1, Lamtor1, Lamtor5, LanA, LanB1, LanB2, lap, Lap1,
Lar, lark, larp, Larp4B, Larp7, Lasp, lawc, lbe, lbk, lbk-RA, lbm, LBR, Lcp2, Lcp3, Lcp9, Ldaf1, ldbr, ldd, lds, Leash, lectin-22C, lectin-24Db, lectin-28C, lectin-37Db, Lectin-galC1,
Lerp, Lerp-RA, Letm1, LeuRS, LeuRS-m, levy, lft, lgs, Lhr, lic, lig, lili, lilli, Lim1, Lim3, LIMK1, lin, lin-28, lin-52, lincRNA.331, Lint-1, Lint-O, Lip3, Liprin-alpha, Liprin-beta,
Liprin-gamma, Lipt1, Lis-1, Lk6, Lkb1, LKRSDH, lmgA, lmgB, Lmpt, lncRNA:CR32368, lncRNA:CR32553, Lnk, Lnpk, loaf, lobo, loco, loj, lok, lola, lolal, loqs, lost, lov, LPCAT, Lpin,
LpR1, LpR2, Lpt, lqf, lqfR, Lrch, LRP1, Lrp4, Lrpprc2, LRR, Lrr47, Lrrk, Lsd-1, Lsd-2, LSm1, Lsm10, Lsm10-RA, Lsm12a, LSm3, LSm7, lsn, Lsp1alpha, Lst8, Ltn1, LTV1,
luna, lush, lute, lva, lwr, LysB, LysRS, LysS, Lztr1, m-cup, M1BP, M6, maca, Mad, Mad1, mad2, Madm, maf-S, Maf1, MAGE, Magi, mago, MagR, magu, mahe,
mahj, mal, mam, mamo, mamo-RC, MAN1, Manf, Map205, Map60, MAPk-Ak2, Marcal1, Marf, Marf1, mars, mask, Mat1, Mat89Ba, mats, Mau2, mav, Max, mbc, mbc-RA, MBD-like, MBD-R2,
mbf1, mbo, Mbs, Mbs-RA, mbt, Mccc1, Mccc2, Mcm10, Mcm2, Mcm3, Mcm5, Mcm6, Mcm7, Mco4, MCPH1, Mcr, Mctp, MCTS1, MCU, mdcds_23070, Mdh1, Mdh2, mdlc, mdu, mdy
